MORF4L1P2 (Homo sapiens): relations recorded in curated interaction databases

MORF4L1P2 interacts with CD2AP (BioGRID) [PMID 20697350].